Organism: Homo sapiens
Source: Alliance of Genome Resources disease annotations
Evidence codes: IAGP association of genotype and phenotype; IEA electronic annotation

Associated genes (1):
- NKX2-5 (NK2 homeobox 5): implicated via orthology, IEA based on Nkx2-5 (Mmu) | implicated, IAGP

Disease: atrial heart septal defect 7
An atrial heart septal defect that has material basis in heterozygous mutation in the NKX2-5 gene on chromosome 5q35.
Identifier: DOID:0110112
Synonyms: ASD7; ASD with or without atrioventricular conduction defects; ATRIAL SEPTAL DEFECT 7; ATRIAL SEPTAL DEFECT 7 WITH OR WITHOUT ATRIOVENTRICULAR CONDUCTION DEFECTS; atrial septal defect 7, with or without AV conduction defects; atrial septal defect-atrioventricular conduction defects syndrome
Parent terms: is a autosomal dominant disease; is a atrioventricular block; is a atrial heart septal defect; is a Atrial Septal Defect with Atrioventricular Conduction Defects
